Organism: Homo sapiens
Source: Enrichr library ChEA 2022
Set type: target genes near binding peaks of a transcription factor in ChIP experiments
Resource: https://maayanlab.cloud/chea3/

Genes (589):
AADAT, ABCA12, ABCA13, ABHD2, ABRA, ACACA, ACMSD, ACO1, ACSL3, ACSS3, ACTL7B, ADAMTS1, ADAMTS16, ADAMTS3, ADAMTS5, ADAMTSL3, ADARB1, ADRA2A, AGBL1, AGTR1, AKAP6, AKR1B10, ALDH1A1, ALDH3B2, ALPK2,
AMN1, AMOTL1, ANGPT1, ANGPTL2, ANKH, ANKRD10, ANKRD28, ANKRD29, ANKRD6, APP, AR, ARGLU1, ARHGAP32, ARMC1, ARMC2, ASPH, ATAD2, ATG5, ATL2, ATP11B, ATP2B1, ATP6V1E1, ATXN7L1, AUTS2, B3GALT2,
B3GAT1, B3GNT6, BAMBI, BBS1, BBS4, BCL6, BEND3, BICC1, BICD1, BMP2K, BMP5, BMPER, BTBD9, BTD, BTG3, CA1, CA10, CA13, CA2, CABP5, CACHD1, CACNA1C, CACNA2D3, CADM1, CALCOCO1,
CALML5, CAMTA1, CCDC59, CCNF, CCNG2, CCR4, CD180, CD200, CDC14A, CDC14C, CDC23, CDC42BPB, CDC42EP4, CDC6, CDH2, CDHR3, CDKAL1, CDRT4, CEACAM16, CEBPD, CEP350, CFTR, CHD6, CHD7, CHST11,
CITED2, CLDN8, CLK3, CLNK, CMPK2, CNST, COBL, COL14A1, COL5A2, CPA6, CRISP1, CRISP3, CRTC3, CSNK1G3, CSRNP3, CTNNAL1, CXCL1, CXCL6, CYB5R2, CYTH3, DAAM1, DAB1, DAB2, DAD1, DAOA,
DCST2, DCT, DDX18, DHX36, DLG2, DMRTA1, DNAH5, DNAJC25, DNASE1L3, DOCK10, DOK5, DPRX, DSG4, DUSP4, DUSP5, DYNC1I1, E2F7, EDA2R, EFNA5, EFR3A, EGLN3, EIF1AD, EIF3E, EIF3H, ELAVL2,
ELL2, ELOVL2, ELOVL7, EMCN, ENOX1, EPB41L4B, EPHA5, EPS8, ERC1, ETS1, ETS2, ETV1, EXT1, EXT2, EYA2, FABP5, FAM110B, FAM174B, FAM177B, FAM43B, FAM76B, FAM81B, FASTKD2, FBN2, FBXL2,
FBXL7, FBXO15, FBXO46, FER1L6, FERMT2, FGFR1, FHIT, FIP1L1, FKBP4, FLRT3, FMN2, FNDC3B, FOXA1, FOXB2, FOXC1, FOXJ1, FOXN3, FSHR, FTMT, FURIN, FZD1, GALNT7, GAPVD1, GATA3, GBE1,
GDAP1, GDF6, GHR, GLI3, GLYATL1, GMNN, GNAI1, GNG12, GPAM, GPR12, GPR149, GPRIN2, GRHL2, GRID2, GRIK4, GRIN3A, GRM7, GRXCR1, GSDMC, GYS2, HCN1, HCRTR2, HDGFL1, HEMK2, HEPACAM2,
HGF, HINT1, HMCN1, HMGA2, HMGN4, HMHB1, HRG, HS2ST1, HSD17B6, HSPA4, ID4, IFNGR2, IGF1R, IGFBP3, IGFBP7, IL1R2, IMMP2L, ING1, INSC, IP6K3, IRS1, IRS2, IRX3, ISL1, ITGA4,
JUN, KANK1, KAT5, KCNC2, KCNE1, KCNE4, KCNH5, KCNH8, KCNJ3, KCNN2, KCNQ3, KCNV1, KDM3B, KDM4C, KHDC1L, KHDRBS3, KIF5B, KIRREL3, KLF12, KLF13, KLF4, KLHL14, KLHL29, KLHL7, KLK15,
KLK2, KRT83, KRTAP24-1, L3MBTL4, LGI1, LIFR, LIPG, LIPT1, LMCD1, LMX1B, LPAR1, LPP, LRRCC1, LRRN3, LRRTM3, MACROD2, MAFB, MAGI1, MAL2, MAML2, MANEA, MAP1B, MAP3K7, MAP6D1, MAP7,
MARK2, MAT2B, MBIP, MBL2, MBOAT1, MCTP2, ME3, MEGF10, MEIS1, MESP1, MIA3, MKRN1, MMD, MRO, MRPS28, MSX2, MTF2, MTHFS, MTNR1B, MUSK, MYO1D, NAALADL2, NEDD9, NETO1, NKAIN3,
NME1-NME2, NNMT, NOS1, NOS2, NPAS3, NPAS4, NPBWR1, NPFFR2, NPY2R, NR3C1, NR3C2, NRG3, NRSN1, NRXN3, NTN4, NUFIP2, NUP210L, NWD1, NXPH2, OPRK1, OR2K2, OR4F15, OR51E2, OR6V1, ORMDL1,
OTOL1, OXGR1, OXTR, PACRGL, PALLD, PAPPA, PAX1, PBOV1, PCDH7, PCDH9, PCLO, PCSK1, PDE7B, PDE9A, PDK4, PDZRN3, PEX2, PF4, PFDN1, PFN3, PI15, PI4K2B, PIGY, PIK3AP1, PIK3R1,
PKDCC, PKHD1, PKIA, PLA2G5, PLA2R1, PLD1, PLOD2, PMF1, POM121L12, POSTN, POT1, POU5F1B, POU6F2, PPARA, PRDM1, PREX1, PREX2, PRICKLE1, PRKD1, PRL, PRMT6, PROM1, PSAT1, PTGIS, PTGR1,
PTK7, PTPRB, PTPRJ, QTMAN, RAB20, RAB3C, RALYL, RANBP3L, RAP1GAP, RASGEF1B, RASSF3, RBBP8, RBM47, RBMS1, RBMS3, RCOR2, RDX, RELN, REXO2, RGS22, RHAG, RHOH, RHPN2, RIMS2, RIT2,
RND3, RNF144A, RNF145, RNF32, RNGTT, RNLS, ROBO1, RPRD1A, RPS29, RSBN1L, RTN4, RUNX1, RYBP, SATB1, SBF2, SCGB3A1, SEC22B, SEC23A, SEL1L, SEMA3A, SEMA6A, SERTAD2, SETBP1, SF3A3, SGCD,
SGK3, SGMS1, SGPL1, SHANK2, SHROOM3, SIK3, SIM2, SIPA1L3, SIRPA, SLA, SLAIN2, SLC16A12, SLC16A7, SLC22A16, SLC25A13, SLC25A33, SLC28A1, SLC2A10, SLC2A9, SLC35F4, SLC38A2, SLC39A10, SLC3A1, SLC44A3, SLC45A1,
SLC4A10, SLC4A3, SLC4A4, SLC5A8, SLC6A15, SLCO1C1, SNTB1, SNTG1, SOCS6, SORL1, SOX1, SPDEF, SPOCK1, SPOCK3, SPP2, SPRY2, SRGAP3, SRPK2, SSPN, ST3GAL1, STARD13, STAU2, STEAP2, STK24, STK39,
STRADA, SUCLG2, SULF1, SULT1B1, SUMF1, SV2B, SYT4, TANC1, TAS2R16, TAX1BP1, TBC1D9B, TBKBP1, TBL1XR1, TDRD3, TECRL, TGM2, THRB, TIAM1, TLE1, TLE3, TLE4, TM7SF2, TMC3, TMEM100, TMEM135,
TMEM140, TMEM170B, TMEM65, TMPRSS2, TMTC1, TMTC3, TMX3, TNFSF8, TNS3, TP53INP1, TP63, TPCN1, TPD52, TRHR, TRIB1, TRIM27, TRIM41, TRIM7, TRMT5, TRPM8, TRPV6, TSHZ3, TSPAN12, TSPAN5, TTC8,
TUSC1, TXNRD1, TYRP1, UBE2E3, UBE2V2, UBR5, UBXN2B, UCHL1, UGCG, UGT2B10, UGT8, UNC5D, USP24, USPL1, UTP3, UTRN, VPS13C, VPS54, WDR64, WNT11, WNT16, XKR9, YTHDC1, ZBTB2, ZBTB20,
ZBTB7B, ZEB2, ZFAND5, ZFC3H1, ZFHX4, ZNF462, ZNF608, ZNF664, ZNF703, ZNF746, ZNF804A, ZNHIT3, ZPLD1, ZSCAN20

Gene set: PIAS1 25552417 ChIP-Seq VCAP Human
Study: PMID:25552417
